# Brain_DePreter10_42genes

Organism: Homo sapiens
Source: GeneSigDB
Tissue: Brain
Study organism: Human
Platform: multiple platforms
Source paper: PMID 20179214, Table21

Table 2. Gene signature of 42 genes which predicts outcome in neuroblastoma across independent data sets

Genes (42):
- ECEL1 (endothelin converting enzyme like 1)
- DPYSL3 (dihydropyrimidinase like 3)
- ULK2 (unc-51 like autophagy activating kinase 2)
- MAP7 (microtubule associated protein 7)
- PTN (pleiotrophin)
- EPN2 (epsin 2)
- SLC25A5 (solute carrier family 25 member 5)
- INPP1 (inositol polyphosphate-1-phosphatase)
- ARHGEF7 (Rho guanine nucleotide exchange factor 7)
- MAPT (microtubule associated protein tau)
- EPB41L3 (erythrocyte membrane protein band 4.1 like 3)
- HIVEP2 (HIVEP zinc finger 2)
- ODC1 (ornithine decarboxylase 1)
- MYCN (MYCN proto-oncogene, bHLH transcription factor)
- GNB1 (G protein subunit beta 1)
- AHCY (adenosylhomocysteinase)
- EPHA5 (EPH receptor A5)
- CADM1 (cell adhesion molecule 1)
- PRKCZ (protein kinase C zeta)
- CLSTN1 (calsyntenin 1)
- MCM2 (minichromosome maintenance complex component 2)
- PRKACB (protein kinase cAMP-activated catalytic subunit beta)
- PLAGL1 (PLAG1 like zinc finger 1)
- PAICS (phosphoribosylaminoimidazole carboxylase and phosphoribosylaminoimidazolesuccinocarboxamide synthase)
- CDCA5 (cell division cycle associated 5)
- NCAN (neurocan)
- AKR1C1 (aldo-keto reductase family 1 member C1)
- MRPL3 (mitochondrial ribosomal protein L3)
- WSB1 (WD repeat and SOCS box containing 1)
- NTRK1 (neurotrophic receptor tyrosine kinase 1)
- PTPRN2 (protein tyrosine phosphatase receptor type N2)
- PMP22 (peripheral myelin protein 22)
- DDC (dopa decarboxylase)
- SNAPC1 (small nuclear RNA activating complex polypeptide 1)
- CAMTA2 (calmodulin binding transcription activator 2)
- CDKN3 (cyclin dependent kinase inhibitor 3)
- FYN (FYN proto-oncogene, Src family tyrosine kinase)
- NME1 (NME/NM23 nucleoside diphosphate kinase 1)
- NRCAM (neuronal cell adhesion molecule)
- SCG2 (secretogranin II)
- TYMS (thymidylate synthetase)
- BIRC5 (baculoviral IAP repeat containing 5)
